Organism: Drosophila melanogaster
Source: FlyEnrichr library GO Biological Process 2018
Set type: genes annotated to a Gene Ontology biological process

Genes (27):
- vimar (visceral mesodermal armadillo-repeats)
- Ras64B (Ras oncogene at 64B)
- CRMP (Collapsin Response Mediator Protein)
- Rgk2 (Rad, Gem/Kir family member 2)
- rin (rasputin)
- CdGAPr (Cd GTPase activating protein-related)
- PlexA (Plexin A)
- Rgk1 (Rad, Gem/Kir family member 1)
- Raf (Raf oncogene)
- ksr (kinase suppressor of ras)
- RhoU (RhoU)
- phyl (phyllopod)
- cno (canoe)
- Plzf (Promyelocytic leukemia zinc finger)
- cnk (connector enhancer of ksr)
- Nf1 (Neurofibromin 1)
- Ras85D (Ras oncogene at 85D)
- PTP-ER (Protein tyrosine phosphatase-ERK/Enhancer of Ras1)
- RasGAP1 (Ras GTPase activating protein 1)
- Lrr47 (Leucine-rich repeat 47)
- Rgk3 (Rad, Gem/Kir family member 3)
- Rala (Ras-like protein A)
- pnt (pointed)
- CG8500 (uncharacterized protein)
- C3G (C3G guanyl-nucleotide exchange factor)
- RhoGAP54D (Rho GTPase activating protein at 54D)
- drk (downstream of receptor kinase)

Set: small GTPase mediated signal transduction (GO:0007264)
